# regulation of interleukin-6 biosynthetic process

Organism: Homo sapiens
Source: Harmonizome dataset GO Biological Process Annotations
Set type: biological process
Association: gene-biological process associations from curated gene annotations
Measurement: association by literature curation

Any process that modulates the frequency, rate or extent of the chemical reactions and pathways resulting in the formation of interleukin-6. (Gene Ontology, GO_0045408)

Genes (15):
- IFNG (interferon gamma)
- EREG (epiregulin)
- PRG4 (proteoglycan 4)
- TLR1 (toll like receptor 1)
- CARD9 (caspase recruitment domain family member 9)
- CEBPB (CCAAT enhancer binding protein beta)
- IL17F (interleukin 17F)
- GHSR (growth hormone secretagogue receptor)
- IL1B (interleukin 1 beta)
- FOXJ1 (forkhead box J1)
- TRAF6 (TNF receptor associated factor 6)
- TLR6 (toll like receptor 6)
- NLRP12 (NLR family pyrin domain containing 12)
- TIRAP (TIR domain containing adaptor protein)
- GHRL (ghrelin and obestatin prepropeptide)

Link: http://amigo.geneontology.org/amigo/term/GO:0045408
